Disease: polyhydramnios, megalencephaly, and symptomatic epilepsy
Species: Caenorhabditis elegans
Database: Alliance of Genome Resources disease annotations
Description: A syndrome characterized by polyhydramnios, distinctive craniofacial features, infantile-onset epilepsy, hypotonia, macrocephaly, and global developmental delay that has material basis in homozygous mutation in the STRADA gene on chromosome 17q23.3.
Identifier: DOID:0070511
Synonyms: PMSE; PMSE syndrome; Pretzel syndrome
Parent terms: is a autosomal recessive disease; is a epilepsy; is a syndrome; is a polyhydramnios; is a Macrocephaly; is a Psychomotor Disorders
Evidence codes: IEA electronic annotation

Associated genes (1):
- strd-1 (STE20-related kinase adapter protein strd-1): implicated via orthology, IEA based on STRADA (Hsa)
